# glutathione transport

Organism: Mus musculus
Source: Gene Ontology annotations
Aspect: biological process
Evidence codes: IDA direct assay; IMP mutant phenotype; ISO sequence orthology

The directed movement of glutathione, the tripeptide glutamylcysteinylglycine, into, out of or within a cell, or between cells, by means of some agent such as a transporter or pore.

Genes annotated directly (6):
- Mgst1 (microsomal glutathione S-transferase 1): involved in, ISO
- Abcg2 (ATP binding cassette subfamily G member 2 (Junior blood group)): acts upstream of or within, IDA (occurs in microvascular endothelial cell) PMID:22116099; IMP (occurs in heart) PMID:22116099; IMP (occurs in plasma) PMID:22116099; IMP (occurs in brain) PMID:22578166
- Abcc2 (ATP-binding cassette, sub-family C member 2): acts upstream of or within, IMP (occurs in bile) PMID:16421286
- Nherf1 (NHERF family PDZ scaffold protein 1): involved in, IMP PMID:20404332
- Abcc1 (ATP-binding cassette, sub-family C member 1): acts upstream of or within, IMP (part of response to angiotensin; occurs in vasculature) PMID:17272743
- Slc22a8 (solute carrier family 22 (organic anion transporter), member 8): involved in, ISO

Further genes annotated to more specific terms (8):
- Slc13a3 (solute carrier family 13 (sodium-dependent dicarboxylate transporter), member 3)
- Afg3l2 (AFG3-like AAA ATPase 2)
- Gja1 (gap junction protein, alpha 1)
- Slc25a40 (solute carrier family 25, member 40)
- Slc7a11 (solute carrier family 7 (cationic amino acid transporter, y+ system), member 11)
- Slc25a39 (solute carrier family 25, member 39)
- Abcc5 (ATP-binding cassette, sub-family C member 5)
- Abcc4 (ATP-binding cassette, sub-family C member 4)

Identifier: GO:0034635
Parent terms: is a tripeptide transport; is a modified amino acid transport; is a sulfur compound transport
Child terms with annotated genes: glutathione transmembrane transport (9)
